# glycogen metabolic process

Organism: Xenopus laevis
Source: Gene Ontology annotations
Aspect: biological process
Evidence codes: IEA electronic annotation; ISS sequence or structural similarity

The chemical reactions and pathways involving glycogen, a polydisperse, highly branched glucan composed of chains of D-glucose residues in alpha-(1->4) glycosidic linkage, joined together by alpha-(1->6) glycosidic linkages.

Genes annotated directly (1):
- ppp1r3c.S (protein phosphatase 1, regulatory (inhibitor) subunit 3C gene 1S homeolog): acts upstream of or within, ISS

Genes annotated directly: acts upstream of or within, IEA (10):
phka2.L, phka1.L, pygl.S, phkb.S, pygl.L, ppp1r3c.L, phka2.S, phkg2.L, phkg1.S, phkg1.L

Further genes annotated to more specific terms (11):
gyg1.S, gyg2.L, gyg1.L, agl.L, gbe1.L, epm2a.L, gbe1.S, agl.S, ugp2.L, gys1.L, ugp2.S

Identifier: GO:0005977
Synonyms: glycogen metabolism
Parent terms: is a energy reserve metabolic process; is a glucan metabolic process
Child terms with annotated genes: glycogen biosynthetic process (12); glycogen catabolic process (2)
